GO term: response to amino acid
Species: Canis lupus familiaris
Database: Gene Ontology annotations
Description: Any process that results in a change in state or activity of a cell or an organism (in terms of movement, secretion, enzyme production, gene expression, etc.) as a result of an amino acid stimulus. An amino acid is a carboxylic acids containing one or more amino groups.
Identifier: GO:0043200
Synonyms: response to amino acid stimulus
Parent terms: is a response to acid chemical
Child terms with annotated genes: response to L-leucine (9); cellular response to amino acid stimulus (43); response to L-arginine (2); response to methionine (4)
Aspect: biological process
Evidence codes: IEA electronic annotation

Genes annotated directly: involved in, IEA (5):
- GLRA4 (glycine receptor alpha 4)
- MEAK7 (MTOR associated protein, eak-7 homolog)
- MTOR (mechanistic target of rapamycin kinase)
- RRAGC (Ras related GTP binding C)
- RRAGD (Ras related GTP binding D)

Further genes annotated to more specific terms (40):
- GLRA1 (glycine receptor alpha 1)
- A0A8I3RXC8
- RRAGA (Ras related GTP binding A)
- RPTOR (regulatory associated protein of MTOR complex 1)
- MIR455 (microRNA mir-455)
- PRMT1 (protein arginine methyltransferase 1)
- LAMTOR4 (late endosomal/lysosomal adaptor, MAPK and MTOR activator 4)
- NEURL1 (neuralized E3 ubiquitin protein ligase 1)
- RRAGB (Ras related GTP binding B)
- SESN1 (sestrin 1)
- UBR1 (ubiquitin protein ligase E3 component n-recognin 1)
- CAPN2 (calpain 2)
- A0A8I3PBX9
- SH3BP4 (SH3 domain binding protein 4)
- SESN2 (sestrin 2)
- LAMTOR1 (late endosomal/lysosomal adaptor, MAPK and MTOR activator 1)
- ATP6AP1 (ATPase H+ transporting accessory protein 1)
- MIR224 (microRNA mir-224)
- MIR342 (microRNA mir-342)
- CPEB3 (cytoplasmic polyadenylation element binding protein 3)
- CASTOR2 (cytosolic arginine sensor for mTORC1 subunit 2)
- LAMTOR3 (late endosomal/lysosomal adaptor, MAPK and MTOR activator 3)
- EP300 (E1A binding protein p300)
- MIR545 (microRNA mir-545)
- MAT2A (methionine adenosyltransferase 2A)
- ATP6V1A (ATPase H+ transporting V1 subunit A)
- SAMTOR (S-adenosylmethionine sensor upstream of mTORC1)
- LAMTOR5 (late endosomal/lysosomal adaptor, MAPK and MTOR activator 5)
- SLC38A9 (solute carrier family 38 member 9)
- MIR421 (microRNA mir-421)
- KLHL22 (kelch like family member 22)
- ATP6V0D1 (ATPase H+ transporting V0 subunit d1)
- GLRA2 (glycine receptor alpha 2)
- IPO5 (importin 5)
- LOC102156380 (ragulator complex protein LAMTOR5-like)
- MIR95 (microRNA mir-95)
- SESN3 (sestrin 3)
- ATP6V1D (ATPase H+ transporting V1 subunit D)
- ATP6V0C (ATPase H+ transporting V0 subunit c)
- CASTOR1 (cytosolic arginine sensor for mTORC1 subunit 1)
